Gene list: FLT1
Organism: Homo sapiens
Source: Harmonizome dataset MSigDB Cancer Gene Co-expression Modules
Set type: co-expressed gene
Association: gene-gene associations by co-expression of genes across collections of microarray samples
Measurement: gene expression by microarray or RNA-seq
fms-related tyrosine kinase 1. This gene encodes a member of the vascular endothelial growth factor receptor (VEGFR) family. VEGFR family members are receptor tyrosine kinases (RTKs) which contain an extracellular ligand-binding region with seven immunoglobulin (Ig)-like domains, a transmembrane segment, and a tyrosine kinase (TK) domain within the cytoplasmic domain. This protein binds to VEGFR-A, VEGFR-B and placental growth factor and plays an important role in angiogenesis and vasculogenesis. Expression of this receptor is found in vascular endothelial cells, placental trophoblast cells and peripheral blood monocytes. Multiple transcript variants encoding different isoforms have been found for this gene. Isoforms include a full-length transmembrane receptor isoform and shortened, soluble isoforms. The soluble isoforms are associated with the onset of pre-eclampsia.[provided by RefSeq, May 2009] (NCBI Entrez Gene Database, 2321)
Link: http://www.broadinstitute.org/gsea/msigdb/cards/MORF_FLT1

Genes (125):
AANAT ABCB9 ABO ADCYAP1 AQP5 AQP7 ARL3 ATP10B ATP6V0A2 ATP8B1 BCL2 BMP10 BNIP1 BRD1 CASP10 CCKAR CD3E CD6 CDK5R1 CFH CLOCK COLQ CRHR1 CTRL CYP11A1
CYP2E1 DAPK2 DPT DRC3 ELAVL2 ENTREP1 ESR1 F7 FLT1 FNTB FOSL1 FUT6 GJB5 GLE1 GPATCH8 GPLD1 GPR19 GPR3 GRIK5 GRIP2 HAUS5 HCRT HOXD4 HSD17B3 HSPB2
HTR4 HTR7 IKBKE IL13 ITIH4 ITPR2 KANK3 KLHL18 KRR1 KRT1 KRT33A KRT33B KRT86 LOC166994 LTBP4 LTK MAGEA9 MC2R MC5R MDM2 MON2 MPP2 MSX1 MT4 MYO9B
MYOZ3 NCKIPSD NEURL1 NEUROD2 NF1 NOS2 NXPE3 P2RY10 PAX7 PAX8 PAX9 PAXIP1 PIGB PIGR PIK3CB PLEKHB1 POU6F1 PRSS16 PSG1 SCAPER SIX3 SLC13A2 SLC16A5 SLC22A24 SLC22A6
SLC2A1 SLC30A3 SLC4A3 SSTR5 STK17A SULT4A1 SYT5 TACC2 TBC1D22A TBX1 TBX19 TBX5 TBXT TFDP2 TGOLN2 TIE1 TM4SF5 TNFRSF25 WT1 ZBTB40 ZKSCAN3 ZNF157 ZNF500 ZNF592 ZNF710
